# protein localization to extracellular region

Organism: Mus musculus
Source: Gene Ontology annotations
Aspect: biological process
Evidence codes: IMP mutant phenotype

Any process in which a protein is transported from one specific location in the extracellular region to another, or maintained in a specific extracellular location.

Genes annotated directly (1):
- Cwh43 (cell wall biogenesis 43 C-terminal homolog): acts upstream of or within, IMP (has input L1cam) PMID:34380733

Further genes annotated to more specific terms (143):
- Vgf (VGF nerve growth factor inducible)
- Cpe (carboxypeptidase E)
- Bloc1s3 (biogenesis of lysosomal organelles complex-1, subunit 3)
- Adig (adipogenin)
- Stxbp3 (syntaxin binding protein 3)
- Mc4r (melanocortin 4 receptor)
- Jagn1 (jagunal vesicle mediated transporter 1)
- Olfm2 (olfactomedin 2)
- Raf1 (Raf1 proto-oncogene, serine/threonine kinase)
- Ffar1 (free fatty acid receptor 1)
- Hps1 (HPS1, biogenesis of lysosomal organelles complex 3 subunit 1)
- Hps6 (HPS6, biogenesis of lysosomal organelles complex 2 subunit 3)
- Ube2q1 (ubiquitin-conjugating enzyme E2Q family member 1)
- Sel1l (sel-1 suppressor of lin-12-like (C. elegans))
- Comp (cartilage oligomeric matrix protein)
- Lep (leptin)
- Snord33 (small nucleolar RNA, C/D box 33)
- Pclo (piccolo (presynaptic cytomatrix protein))
- Agtr1a (angiotensin II receptor, type 1a)
- Cbln4 (cerebellin 4 precursor protein)
- Gpld1 (glycosylphosphatidylinositol specific phospholipase D1)
- Rab11b (RAB11B, member RAS oncogene family)
- Pafah1b1 (platelet-activating factor acetylhydrolase, isoform 1b, subunit 1)
- Glp1r (glucagon-like peptide 1 receptor)
- Snx19 (sorting nexin 19)
- Slc30a8 (solute carrier family 30 (zinc transporter), member 8)
- Rab11fip2 (RAB11 family interacting protein 2 (class I))
- Rab3a (RAB3A, member RAS oncogene family)
- Tvp23b (trans-golgi network vesicle protein 23B)
- B3glct (beta-3-glucosyltransferase)
- Ildr2 (immunoglobulin-like domain containing receptor 2)
- Svbp (small vasohibin binding protein)
- Cacna1c (calcium channel, voltage-dependent, L type, alpha 1C subunit)
- Sco1 (SCO1 cytochrome c oxidase assembly protein)
- Plek (pleckstrin)
- Lyst (lysosomal trafficking regulator)
- Fabp1 (fatty acid binding protein 1, liver)
- Ccdc186 (coiled-coil domain containing 186)
- Nagpa (N-acetylglucosamine-1-phosphodiester alpha-N-acetylglucosaminidase)
- Cyb5r4 (cytochrome b5 reductase 4)
- Rims2 (regulating synaptic membrane exocytosis 2)
- Hnf1b (HNF1 homeobox B)
- Fshb (follicle stimulating hormone beta)
- Ap1g1 (adaptor protein complex AP-1, gamma 1 subunit)
- Cplx3 (complexin 3)
- Abca1 (ATP-binding cassette, sub-family A member 1)
- C1qtnf5 (C1q and tumor necrosis factor related protein 5)
- Ap1m2 (adaptor protein complex AP-1, mu 2 subunit)
- Sucnr1 (succinate receptor 1)
- Slc18a2 (solute carrier family 18 (vesicular monoamine), member 2)
- Stx1a (syntaxin 1A (brain))
- Gsdmd (gasdermin D)
- Syt4 (synaptotagmin IV)
- Bloc1s6 (biogenesis of lysosomal organelles complex-1, subunit 6, pallidin)
- Il1rn (interleukin 1 receptor antagonist)
- Crlf1 (cytokine receptor-like factor 1)
- Tmem258 (transmembrane protein 258)
- Becn1 (beclin 1, autophagy related)
- Adcyap1 (adenylate cyclase activating polypeptide 1)
- Acvr2b (activin receptor IIB)
- Tmed2 (transmembrane p24 trafficking protein 2)
- Rapgef4 (Rap guanine nucleotide exchange factor (GEF) 4)
- Neurod1 (neurogenic differentiation 1)
- Ptprn2 (protein tyrosine phosphatase receptor type N polypeptide 2)
- Selenot (selenoprotein T)
- Arfgap3 (ARF GTPase activating protein 3)
- Rcn3 (reticulocalbin 3, EF-hand calcium binding domain)
- Wls (wntless WNT ligand secretion mediator)
- Snord32a (small nucleolar RNA, C/D box 32A)
- Prf1 (perforin 1 (pore forming protein))
- Park7 (Parkinson disease (autosomal recessive, early onset) 7)
- Kcnj8 (potassium inwardly-rectifying channel, subfamily J, member 8)
- Dgat1 (diacylglycerol O-acyltransferase 1)
- Negr1 (neuronal growth regulator 1)
- Syt7 (synaptotagmin VII)
- Cd2ap (CD2-associated protein)
- Snap25 (synaptosomal-associated protein 25)
- Htt (huntingtin)
- Lmf1 (lipase maturation factor 1)
- Snord34 (small nucleolar RNA, C/D box 34)
- Pikfyve (phosphoinositide kinase, FYVE type zinc finger containing)
- Casp1 (caspase 1)
- Akap5 (A kinase anchor protein 5)
- Fam3b (FAM3 metabolism regulating signaling molecule B)
- M6pr (mannose-6-phosphate receptor, cation dependent)
- Hnf1a (HNF1 homeobox A)
- Prkaca (protein kinase, cAMP dependent, catalytic, alpha)
- Psap (prosaposin)
- Tacr2 (tachykinin receptor 2)
- Filip1l (filamin A interacting protein 1-like)
- Ednrb (endothelin receptor type B)
- Gdpd2 (glycerophosphodiester phosphodiesterase domain containing 2)
- Cckar (cholecystokinin A receptor)
- Gusb (glucuronidase, beta)
- Cga (glycoprotein hormones, alpha subunit)
- Fgg (fibrinogen gamma chain)
- Syt13 (synaptotagmin XIII)
- Mia3 (MIA SH3 domain ER export factor 3)
- Fam3a (FAM3 metabolism regulating signaling molecule A)
- Cbln1 (cerebellin 1 precursor protein)
- Caps2 (calcyphosphine 2)
- Rbm4 (RNA binding motif protein 4)
- Porcn (porcupine O-acyltransferase)
- Anxa1 (annexin A1)
- Smad2 (SMAD family member 2)
- Snapin (SNAP-associated protein)
- Golph3 (golgi phosphoprotein 3)
- Sncg (synuclein, gamma)
- Rab11fip5 (RAB11 family interacting protein 5 (class I))
- Slc4a8 (solute carrier family 4 (anion exchanger), member 8)
- Steap3 (STEAP family member 3)
- Ptprn (protein tyrosine phosphatase receptor type N)
- Nlrp6 (NLR family, pyrin domain containing 6)
- Fkbp1b (FK506 binding protein 1b)
- Cplx1 (complexin 1)
- Hmga1 (high mobility group AT-hook 1)
- Cavin1 (caveolae associated 1)
- Tango6 (transport and golgi organization 6)
- Ap1s1 (adaptor protein complex AP-1, sigma 1)
- Pdx1 (pancreatic and duodenal homeobox 1)
- Comt (catechol-O-methyltransferase)
- Myo5a (myosin VA)
- Gpr119 (G-protein coupled receptor 119)
- Rab27a (RAB27A, member RAS oncogene family)
- Ap1b1 (adaptor protein complex AP-1, beta 1 subunit)
- Fshr (follicle stimulating hormone receptor)
- Afm (afamin)
- Uggt1 (UDP-glucose glycoprotein glucosyltransferase 1)
- Mttp (microsomal triglyceride transfer protein)
- Vps13a (vacuolar protein sorting 13A)
- Tango2 (transport and golgi organization 2)
- Clstn3 (calsyntenin 3)
- Nlrp3 (NLR family, pyrin domain containing 3)
- Mafa (MAF bZIP transcription factor A)
- Mia2 (MIA SH3 domain ER export factor 2)
- Nfkbiz (nuclear factor of kappa light polypeptide gene enhancer in B cells inhibitor, zeta)
- Gnptab (N-acetylglucosamine-1-phosphate transferase, alpha and beta subunits)
- Mon1a (MON1 homolog A, secretory traffciking associated)
- Vip (vasoactive intestinal polypeptide)
- Snord35a (small nucleolar RNA, C/D box 35A)
- Erp29 (endoplasmic reticulum protein 29)
- Nek7 (NIMA (never in mitosis gene a)-related expressed kinase 7)
- Tmem167 (transmembrane protein 167)

Identifier: GO:0071692
Synonyms: protein localisation in extracellular region; protein localization in extracellular region
Parent terms: is a macromolecule localization
Child terms with annotated genes: protein secretion (142); protein transport within extracellular region (1)
